Organism: Bos taurus
Source: Gene Ontology annotations
Aspect: biological process
Evidence codes: IEA electronic annotation; ISS sequence or structural similarity

Genes annotated directly (2):
- AKT1 (AKT serine/threonine kinase 1): involved in, IEA; ISS
- ROCK2 (Rho associated coiled-coil containing protein kinase 2): involved in, IEA

GO term: negative regulation of protein localization to lysosome
Any process that stops, prevents or reduces the frequency, rate or extent of protein localization to lysosome.
Identifier: GO:0150033
Parent terms: is a regulation of protein localization to lysosome; is a negative regulation of protein localization
Regulates: negatively regulates protein localization to lysosome
